Organism: Drosophila melanogaster
Source: Gene Ontology annotations
Aspect: biological process
Evidence codes: IMP mutant phenotype

Genes annotated directly (1):
- shakB (shaking B): involved in, IMP PMID:19084406

GO term: cell communication by electrical coupling
The process that mediates signaling interactions between one cell and another cell by transfer of current between their adjacent cytoplasms via intercellular protein channels.
Identifier: GO:0010644
Parent terms: is a cell communication
